Gene set: ift122
Species: Danio rerio
Database: FishEnrichr library GO Biological Process 2018
Set type: genes annotated to a Gene Ontology biological process

Genes (53):
ahi1, ak5, arl3b, arl3l1, arl3l2, arl6, ccdc40, cdh2, cep162, cfap161, cfap20, cfap263, cfl1, clrn1, dnmbp, elmo1, fgfr2, flncb, foxj1a, foxj1b, gmnn, ift54, ift56, kif3a, mak,
nek1, nphp3, ocrl, odad4, pax2a, ptpdc1a, ptpdc1b, sav1, septin4a, septin5a, septin5b, septin7a, si:ch211-185a18, si:dkey-165a24, si:dkey-23f9, slc12a8, snx10a, tcp10, tekt1, tekt2, tekt3, tekt4, tmem107l, tmem237a, tmem237b,
ttc36, unc119a1, unc119b
